Organism: Mus musculus
Source: miEAA, KEGG mature

microRNAs (58):
mmu-miR-10a-5p mmu-miR-10b-5p mmu-miR-1187 mmu-miR-1192 mmu-miR-1195 mmu-miR-1198-5p mmu-miR-126a-5p mmu-miR-127-3p mmu-miR-129-1-3p mmu-miR-129-2-3p mmu-miR-136-5p mmu-miR-139-5p mmu-miR-15a-5p mmu-miR-181b-5p mmu-miR-1896 mmu-miR-1905 mmu-miR-194-5p mmu-miR-1952 mmu-miR-1969 mmu-miR-223-3p mmu-miR-26a-5p mmu-miR-2861 mmu-miR-3071-5p mmu-miR-3082-5p mmu-miR-3089-5p
mmu-miR-3091-3p mmu-miR-329-3p mmu-miR-339-5p mmu-miR-340-5p mmu-miR-3473c mmu-miR-362-3p mmu-miR-384-3p mmu-miR-431-5p mmu-miR-466a-5p mmu-miR-466b-5p mmu-miR-466c-5p mmu-miR-466d-5p mmu-miR-466e-5p mmu-miR-466f-3p mmu-miR-466i-3p mmu-miR-466i-5p mmu-miR-466k mmu-miR-466l-5p mmu-miR-466m-3p mmu-miR-466o-3p mmu-miR-466o-5p mmu-miR-466p-5p mmu-miR-466q mmu-miR-495-3p mmu-miR-511-3p
mmu-miR-5119 mmu-miR-5135 mmu-miR-582-3p mmu-miR-669e-5p mmu-miR-706 mmu-miR-717 mmu-miR-804 mmu-miR-871-5p

microRNA set: Amino sugar and nucleotide sugar metabolism
